Organism: Rattus norvegicus
Source: miEAA, Published expressed tissue mature

microRNAs (267):
rno-let-7a-1-3p, rno-let-7a-5p, rno-let-7b, rno-let-7b-3p, rno-let-7c-1-3p, rno-let-7c-5p, rno-let-7d, rno-let-7d-3p, rno-let-7e, rno-let-7f-5p, rno-let-7i, rno-miR-1-3p, rno-miR-1-5p, rno-miR-100-5p, rno-miR-101a-3p, rno-miR-101b-3p, rno-miR-103-3p, rno-miR-106b-5p, rno-miR-107-3p, rno-miR-10a-5p, rno-miR-10b-5p, rno-miR-1188-3p, rno-miR-1224, rno-miR-1249, rno-miR-125a-3p,
rno-miR-125a-5p, rno-miR-125b-5p, rno-miR-126a-3p, rno-miR-126a-5p, rno-miR-127-3p, rno-miR-128-3p, rno-miR-129-1-3p, rno-miR-129-2-3p, rno-miR-129-5p, rno-miR-130a-3p, rno-miR-130b-3p, rno-miR-132-3p, rno-miR-133a-3p, rno-miR-133a-5p, rno-miR-133b-3p, rno-miR-135a-5p, rno-miR-135b-5p, rno-miR-136-3p, rno-miR-136-5p, rno-miR-139-3p, rno-miR-139-5p, rno-miR-140-3p, rno-miR-140-5p, rno-miR-141-3p, rno-miR-142-3p,
rno-miR-142-5p, rno-miR-143-3p, rno-miR-144-5p, rno-miR-145-5p, rno-miR-146a-5p, rno-miR-146b-5p, rno-miR-148b-3p, rno-miR-150-5p, rno-miR-151-5p, rno-miR-152-3p, rno-miR-153-3p, rno-miR-154-5p, rno-miR-15b-3p, rno-miR-15b-5p, rno-miR-16-5p, rno-miR-17-5p, rno-miR-181a-1-3p, rno-miR-181a-5p, rno-miR-181b-5p, rno-miR-181c-5p, rno-miR-181d-5p, rno-miR-182, rno-miR-183-5p, rno-miR-184, rno-miR-185-5p,
rno-miR-186-5p, rno-miR-188-5p, rno-miR-18a-5p, rno-miR-190a-5p, rno-miR-191a-3p, rno-miR-192-5p, rno-miR-193a-3p, rno-miR-194-5p, rno-miR-1949, rno-miR-195-5p, rno-miR-196a-5p, rno-miR-196c-5p, rno-miR-199a-3p, rno-miR-199a-5p, rno-miR-19a-3p, rno-miR-19b-3p, rno-miR-200a-3p, rno-miR-200b-3p, rno-miR-200b-5p, rno-miR-200c-3p, rno-miR-202-3p, rno-miR-203a-3p, rno-miR-204-5p, rno-miR-205, rno-miR-206-3p,
rno-miR-20a-5p, rno-miR-20b-5p, rno-miR-21-5p, rno-miR-210-3p, rno-miR-211-3p, rno-miR-211-5p, rno-miR-214-3p, rno-miR-218a-5p, rno-miR-219a-5p, rno-miR-22-3p, rno-miR-22-5p, rno-miR-221-3p, rno-miR-221-5p, rno-miR-222-3p, rno-miR-223-3p, rno-miR-224-5p, rno-miR-23a-3p, rno-miR-23b-3p, rno-miR-24-2-5p, rno-miR-24-3p, rno-miR-25-3p, rno-miR-26a-5p, rno-miR-26b-3p, rno-miR-26b-5p, rno-miR-27a-3p,
rno-miR-27b-3p, rno-miR-28-5p, rno-miR-290, rno-miR-296-5p, rno-miR-298-5p, rno-miR-2985, rno-miR-299a-5p, rno-miR-29a-3p, rno-miR-29a-5p, rno-miR-29b-3p, rno-miR-29c-3p, rno-miR-29c-5p, rno-miR-300-3p, rno-miR-301a-3p, rno-miR-3085, rno-miR-30a-3p, rno-miR-30a-5p, rno-miR-30b-3p, rno-miR-30b-5p, rno-miR-30c-1-3p, rno-miR-30c-2-3p, rno-miR-30c-5p, rno-miR-30d-5p, rno-miR-30e-3p, rno-miR-30e-5p,
rno-miR-31a-3p, rno-miR-31a-5p, rno-miR-32-5p, rno-miR-320-3p, rno-miR-322-3p, rno-miR-322-5p, rno-miR-324-3p, rno-miR-324-5p, rno-miR-325-3p, rno-miR-326-3p, rno-miR-328a-3p, rno-miR-329-3p, rno-miR-33-5p, rno-miR-331-3p, rno-miR-331-5p, rno-miR-335, rno-miR-337-3p, rno-miR-338-3p, rno-miR-340-3p, rno-miR-340-5p, rno-miR-342-3p, rno-miR-342-5p, rno-miR-345-5p, rno-miR-347, rno-miR-34a-5p,
rno-miR-34b-5p, rno-miR-34c-5p, rno-miR-350, rno-miR-352, rno-miR-3544, rno-miR-3547, rno-miR-3549, rno-miR-3558-3p, rno-miR-3559-5p, rno-miR-3562, rno-miR-3573-3p, rno-miR-3584-5p, rno-miR-3588, rno-miR-3593-3p, rno-miR-361-3p, rno-miR-361-5p, rno-miR-362-3p, rno-miR-362-5p, rno-miR-365-3p, rno-miR-369-3p, rno-miR-369-5p, rno-miR-374-5p, rno-miR-375-3p, rno-miR-376a-3p, rno-miR-376b-5p,
rno-miR-376c-3p, rno-miR-378a-3p, rno-miR-378a-5p, rno-miR-379-5p, rno-miR-381-3p, rno-miR-382-5p, rno-miR-384-5p, rno-miR-409a-3p, rno-miR-410-3p, rno-miR-411-3p, rno-miR-411-5p, rno-miR-421-3p, rno-miR-423-5p, rno-miR-425-5p, rno-miR-429, rno-miR-434-3p, rno-miR-449a-5p, rno-miR-450a-5p, rno-miR-451-5p, rno-miR-455-3p, rno-miR-466b-2-3p, rno-miR-466b-3p, rno-miR-466b-5p, rno-miR-471-5p, rno-miR-483-3p,
rno-miR-483-5p, rno-miR-484, rno-miR-487b-3p, rno-miR-494-3p, rno-miR-495, rno-miR-497-5p, rno-miR-499-5p, rno-miR-500-3p, rno-miR-503-5p, rno-miR-505-3p, rno-miR-505-5p, rno-miR-511-3p, rno-miR-532-3p, rno-miR-532-5p, rno-miR-539-5p, rno-miR-542-3p, rno-miR-542-5p, rno-miR-582-3p, rno-miR-582-5p, rno-miR-598-3p, rno-miR-652-3p, rno-miR-652-5p, rno-miR-664-3p, rno-miR-667-3p, rno-miR-672-5p,
rno-miR-674-3p, rno-miR-674-5p, rno-miR-702-3p, rno-miR-7a-1-3p, rno-miR-7a-5p, rno-miR-7b, rno-miR-872-3p, rno-miR-872-5p, rno-miR-92a-3p, rno-miR-92b-3p, rno-miR-93-5p, rno-miR-96-5p, rno-miR-98-5p, rno-miR-99a-3p, rno-miR-99a-5p, rno-miR-99b-5p, rno-miR-9a-5p

microRNA set: Thyroid
